fructose-1-phosphate aldolase activity (GO:0061609)
Homo sapiens, miEAA, GO Annotations indirect mature

microRNAs (2):
hsa-miR-124-3p, hsa-miR-378a-3p
